# nucleotide-excision repair, DNA gap filling

Organism: Caenorhabditis elegans
Source: Gene Ontology annotations
Aspect: biological process
Evidence codes: IBA biological aspect of ancestor

Repair of the gap in the DNA helix by DNA polymerase and DNA ligase after the portion of the strand containing the lesion has been removed by pyrimidine-dimer repair enzymes.

Genes annotated directly: involved in, IBA (4):
- lig-4 (DNA ligase IV)
- pold-1 (DNA polymerase delta catalytic subunit)
- pole-1 (DNA polymerase epsilon catalytic subunit)
- R04F11.3 (DNA polymerase delta subunit 3)

Identifier: GO:0006297
Parent terms: is a DNA metabolic process; part of nucleotide-excision repair
